Organism: Homo sapiens
Source: miEAA, GO Annotations indirect mature

microRNAs (12):
hsa-miR-6514-3p, hsa-miR-4761-5p, hsa-miR-181a-5p, hsa-miR-7978, hsa-miR-3116, hsa-miR-4317, hsa-miR-26b-5p, hsa-miR-661, hsa-miR-181d-5p, hsa-miR-181b-5p, hsa-miR-6894-3p, hsa-miR-181c-5p

microRNA set: T cell secretory granule organization (GO:0033371)
